Organism: Homo sapiens
Source: ChEA3 tissue library, skin
Content: genes co-expressed with the factor in samples of this tissue

Co-expressed genes (299):
EXPH5, AFF1, PPM1L, PIK3C2B, DLG2, TET3, RORA, FGFR2, MRTFB, HLF, TIAM1, TET2, MPP7, UBN2, KLF8, PLXDC2, FHIP1A, NCOA2, CXADR, PDZD2, TPRG1, ABLIM1, PTGER3, GAN, ATF7IP,
CLIP1, GATA3, PNRC1, DSG1, FOXO1, SLC16A10, CDON, EIF4EBP2, SH3D19, KMT2E, ZC3H6, LRRC8B, EMP2, BCL11A, DSC1, P2RY1, SH3RF2, SASH1, LRP4, MAP3K1, BCL6, GAB1, KLF3, ATG2B, LONRF1,
CCDC6, ZBTB7C, C1orf21, TRIM33, TNFRSF19, DOCK9, DSC3, BCL11B, JMY, DDI2, SMARCA2, ATAD2B, NEBL, UBE4B, MFSD6, NCCRP1, RMND5A, HOOK3, TTC39B, RELCH, GUCY2C, BRWD3, HIPK1, ANKRD12, ITM2B,
EP300, NFIB, MBTD1, SDR42E1, OTUD7A, CLEC2A, BRD10, ROBO1, COBL, FAM135A, PRDM2, VAV3, XCR1, DAAM1, SPRY1, CHP2, NFATC3, P2RY14, UNC93A, RALGAPA2, ARAP2, CACNB4, ARL5A, DICER1, PCF11,
MAP3K2, WDFY3, TJP1, CREBBP, MAF, MED13, NCOA3, GRHL2, EGR3, TTC22, KAT6A, ARID1B, PLEKHA1, HIPK3, POF1B, LY75, BPIFC, GAREM1, AXIN2, CYP26B1, PREX2, BAZ2B, SEMA4D, MAFB, ALDH2,
MYCBP2, EPPK1, CXCL14, IL20RA, PGAP1, ETV3, MUC15, SH3BP2, AUTS2, MTRNR2L12, NCOA1, EGLN3, KIAA1671, REL, RABGAP1L, ESYT3, KDM2B, APCDD1, AADACL2, NFIA, EIF4E3, FBXW7, NIPAL1, FGD5, ATXN7,
IDE, DAPL1, ATP6V1C2, SELENOP, PALMD, MCUR1, BICRAL, ITPR2, FCER1A, PER3, MEF2A, KPLCE, GCSAM, SPTLC3, NIPAL2, YPEL2, NMNAT3, CTNNBIP1, TNRC6B, TULP4, GRIP1, ALDH3A2, KDM7A, TMEM65, PIK3C2G,
CNOT6L, HAL, INSR, LRATD1, FOSL2, SLC28A3, HDAC4, N4BP2L1, ATP7A, TANC1, MED13L, PARM1, PERP, BPTF, EEF2K, RAPGEF4, BMP7, LPP, KRT77, SLC15A1, SLC44A1, AQP3, AFTPH, VPS36, ARFGEF1,
MARCHF1, CGNL1, CASP14, TFDP2, CCSER2, BRAF, EXOC6B, EFCAB14, PPM1B, CENPP, ZNF652, RC3H1, LRIG2, KLK1, PDCD4, CNTNAP3, LGALSL, SYNE2, EPS15, NECTIN4, CD34, ARHGEF12, CD1A, PPARGC1B, GSDMA,
ZNF273, WNK1, PLA2G4D, CSF2RB, MEGF9, CLEC5A, ENDOU, MTRNR2L8, XRN1, ELK4, LAMB4, AK4, CMAHP, LIFR, PAIP2B, ARHGEF26, LNPEP, ARHGAP32, PPP1R13B, HECA, L3MBTL4, ELOVL7, FAM13C, GPBP1L1, ZNF431,
HOPX, ZC3H11A, AC025335.1, MAST4, ABHD12B, PCGF3, RETREG1, RNASE6, SACK1C, TAF1, CPEB3, PLD1, REST, ZNF750, ZNF711, NFAT5, ELMOD1, H3-3A, RREB1, VPS13D, NTRK2, TGFBR3, RASGRP1, PRKCB, RP11-452N17.1,
CCDC186, TC2N, KRT1, SVIL, MBNL3, WFDC5, CCL14, CTNND1, SERTAD4, EGLN1, RNF38, NAB1, CPEB2, ANK3, PUM2, AGO4, RAB3D, ABCA12, PLEKHM3, SMAD4, NOTCH2, CLCN3, RALGAPA1, AIF1

Transcription factor: FOXN3 (forkhead box N3)
